anterior polar cataract
Mus musculus, Mouse Genome Informatics, Mammalian Phenotype annotations of single-gene genotypes

a lens opacity, usually disk-shaped, that is limited to an area in the anterior pole of the lens capsular region

Identifier: MP:0010259
Synonyms: anterior polar cataracts; anterior polar opacity
Parent terms: is a polar cataract

Genes whose perturbation gives this phenotype (12):
- Acc (anterior capsular cataract): Acc/Acc<+> PMID:3209064
- Apo (anterior polar opacity): Apo/Apo<+>
- Apoca (anterior polar cataract): Apoca/Apoca<+> PMID:3209064
- Asc1 (anterior suture cataract 1): Asc1/Asc1<+> PMID:3209064
- Asc2 (anterior suture cataract 2): Asc2/Asc2<+> PMID:3209064
- Cat4 (dominant cataract 4): Cat4<Apcat1-2>/Cat4<+> PMID:7035547; Cat4<Apcat1-4>/Cat4<+> PMID:1511869; Cat4<Apcat1-3>/Cat4<+> PMID:3209064
- Col4a1 (collagen, type IV, alpha 1): Col4a1<ENU911>/Col4a1<+> PMID:17179069; Col4a1<ENU4004>/Col4a1<+> PMID:17179069; Col4a1<ENU6005>/Col4a1<+> PMID:17179069; 3 more
- Col4a2 (collagen, type IV, alpha 2): Col4a2<ENU4003>/Col4a2<+> PMID:17179069; Col4a2<ENU4020>/Col4a2<+> PMID:17179069
- Foxe3 (forkhead box E3): Foxe3<rct>/Foxe3<rct> PMID:22002806
- Pax6 (paired box 6): Pax6<6Neu>/Pax6<+> PMID:10886015; Pax6<3Neu>/Pax6<+> PMID:6877261; Pax6<4Neu>/Pax6<+> PMID:11779807; 4 more
- Pcs1 (polar cataract and small eyes 1): Pcs1/Pcs1<+> PMID:3209064
- Trpm3 (transient receptor potential cation channel, subfamily M, member 3): Trpm3<em1Alsh>/Trpm3<em1Alsh> PMID:33484482; Trpm3<em1Alsh>/Trpm3<tm1Lex> PMID:33484482
